# PMC8021191-pone.0249558.s006.xlsx-Gene sets-INHA DOWN ENG UP

Organism: Homo sapiens
Source: Enrichr library Rummagene signatures
Set type: gene sets mined from supplementary tables of open-access papers
Resource: https://rummagene.com/

Labelled up (375):
ABCB1, ABCG2, ABI3, ADAMTS12, ADAP2, ADCY9, ADGRE2, ADGRE5, ADGRF5, ADGRL4, ADORA2A, ADORA3, ADRB2, AFAP1, ALOX5AP, ANTXR2, AOAH, APBB1IP, APOLD1, ARHGAP15, ARHGAP25, ARHGAP30, ARHGAP9, ARHGDIB, ARHGEF6,
ARL11, ARL15, ARSB, ASB2, AVPR1A, BNC2, BST1, BTK, C1QB, C3AR1, C5AR1, CALCRL, CAMK4, CARD6, CASS4, CCDC69, CCDC80, CCL19, CCL2, CCL22, CCR1, CD14, CD163, CD180, CD1D,
CD247, CD27, CD28, CD300A, CD300LF, CD36, CD37, CD3E, CD4, CD40, CD40LG, CD48, CD52, CD53, CD6, CD68, CD7, CD74, CD79B, CD86, CEBPE, CERKL, CH25H, CIITA, CILP,
CLEC10A, CLEC4A, CLEC9A, CLMP, CMKLR1, COL8A1, CORO1A, CPA3, CPED1, CRHBP, CRYBB1, CSF1, CSF1R, CST7, CX3CR1, CXCR3, CYBB, CYP4F22, CYRIA, CYSLTR1, CYSLTR2, CYTH4, CYTIP, DAB2, DDR2,
DNASE1L3, DOCK10, DOCK2, DOCK8, DOK2, DPEP2, DPT, DYNLT5, DYSF, EBI3, EDIL3, EDNRA, EFNB1, EGR2, EHD1, EHD4, ELK3, EMP1, EMP3, EPB41L3, ESR1, ETS1, EVI2A, EVI2B, FAM78A,
FAT4, FCER1A, FCER1G, FCGR2A, FCGR2B, FCGR2C, FCGR3A, FCGR3B, FCMR, FCN1, FCN2, FCRL6, FERMT3, FGL2, FGR, FIBIN, FLI1, FLT3, FLT3LG, FMO2, FPR1, FPR2, FPR3, FRMD6, FUT7,
G0S2, GAL3ST4, GAPT, GIMAP4, GIMAP6, GIMAP7, GIMAP8, GIT2, GLIPR1, GMFG, GNA14, GNG2, GNGT2, GPC6, GPR183, GPR34, GPR65, GPR68, GSN, GYPC, GZMK, GZMM, HAVCR2, HBEGF, HCK,
HCLS1, HCST, HLA-DMA, HMOX1, HRH2, HS3ST3A1, HSD11B1, HTR7, IKZF1, IL10, IL10RA, IL12RB1, IL16, IL21R, IL2RB, IL7R, INHBA, IRAG2, ITGA1, ITGA4, ITGAL, ITGAM, ITGAX, ITGB2, ITGB3,
ITM2A, ITPRIP, JAK1, JDP2, KCNA3, KCNMA1, KCNN3, KCTD12, KDR, KLF9, KLRB1, LAIR1, LAIR2, LAPTM5, LCP2, LDLRAD4, LHFPL2, LILRA1, LILRA2, LILRA3, LILRA4, LILRA5, LILRA6, LILRB1, LILRB2,
LILRB5, LPXN, LRRC25, LRRC55, LRRC8C, LSP1, LST1, LXN, LY86, LY9, LY96, MARCHF2, MATK, MEF2C, MEFV, MEOX1, MNDA, MPEG1, MS4A7, MSN, MSR1, MYO1F, NCF2, NCF4, NCKAP1L,
NFAM1, NFATC1, NID2, NKG7, NLGN4X, NLGN4Y, NLRC4, NME8, NOX4, NRP1, NRROS, OMD, OSCAR, P2RY12, P2RY13, P2RY14, P2RY6, PDCD1LG2, PDE1A, PDE5A, PIK3CG, PIK3R5, PILRB, PIP4K2A, PLD4,
PLEK, PLEKHO2, PLSCR4, PPP1R12B, PRAM1, PRF1, PRKCB, PRKG1, PRRX1, PSTPIP1, PTGER3, PTGS1, PTPN7, PTPRC, PTPRCAP, PYHIN1, RAB31, RAB33A, RAB3IL1, RASGRP3, RASGRP4, RCAN1, RCBTB2, RGL1, RGS18,
RGS9, RHOG, RNASE6, RRAD, S1PR4, SAMD3, SAMSN1, SASH3, SCIMP, SELPLG, SH2B3, SIGLEC10, SIGLEC11, SIGLEC14, SIGLEC16, SIGLEC5, SIT1, SLAMF1, SLAMF6, SLC10A6, SLC15A3, SLC37A2, SLC7A7, SLC8A1, SLC9A9,
SLCO2B1, SMAP2, SNX20, SPI1, SPN, SPRED1, SRGN, ST8SIA4, STAT5A, STAT5B, STEAP4, STOM, STX11, SULF1, SUSD6, TBC1D10C, TBXAS1, TESPA1, TFPI, TGFBI, TGFBR2, THBS1, THEMIS2, TIMP4, TIPE2,
TIPE3, TLL1, TLR4, TMEM109, TMEM200A, TMEM86A, TNFRSF1B, TNFRSF8, TNFSF8, TNN, TPSAB1, TPSB2, TRAF3IP3, TREM2, UNC5C, VAMP5, VAT1L, VAV1, VCAM1, VSIG4, WBP1L, WIPF1, WSCD2, ZFP36, ZNF831

Study: PMC8021191
